positive regulation of melanin biosynthetic process
Xenopus laevis, Gene Ontology annotations

Any process that activates or increases the rate or extent of the chemical reactions and pathways resulting in the formation of melanin.

Identifier: GO:0048023
Synonyms: positive regulation of melanin anabolism; positive regulation of melanin biosynthesis; positive regulation of melanin formation; positive regulation of melanin synthesis; up regulation of melanin biosynthetic process; up-regulation of melanin biosynthetic process
Parent terms: is a regulation of melanin biosynthetic process; is a positive regulation of secondary metabolite biosynthetic process
Regulates: positively regulates melanin biosynthetic process
Aspect: biological process
Evidence codes: IEA electronic annotation

Genes annotated directly (3):
- tyrp1.L (tyrosinase-related protein 1 L homeolog): acts upstream of or within, IEA
- tyrp1.S (tyrosinase-related protein 1 S homeolog): acts upstream of or within, IEA
- zeb2.S (zinc finger E-box binding homeobox 2 S homeolog): acts upstream of or within, IEA
